Organism: Homo sapiens
Source: miEAA, GO Annotations indirect mature

microRNAs (80):
- hsa-miR-1224-3p
- hsa-miR-1245a
- hsa-miR-1267
- hsa-miR-129-5p
- hsa-miR-130b-5p
- hsa-miR-1343-3p
- hsa-miR-138-1-3p
- hsa-miR-150-5p
- hsa-miR-1827
- hsa-miR-18a-5p
- hsa-miR-18b-5p
- hsa-miR-192-5p
- hsa-miR-1976
- hsa-miR-204-5p
- hsa-miR-211-5p
- hsa-miR-215-5p
- hsa-miR-216a-5p
- hsa-miR-216b-5p
- hsa-miR-23a-5p
- hsa-miR-23b-5p
- hsa-miR-3135b
- hsa-miR-3140-3p
- hsa-miR-3194-3p
- hsa-miR-34b-3p
- hsa-miR-3614-5p
- hsa-miR-3652
- hsa-miR-367-5p
- hsa-miR-3672
- hsa-miR-4279
- hsa-miR-4423-5p
- hsa-miR-4430
- hsa-miR-4524a-3p
- hsa-miR-4649-3p
- hsa-miR-4722-3p
- hsa-miR-4722-5p
- hsa-miR-4735-3p
- hsa-miR-4740-3p
- hsa-miR-4753-3p
- hsa-miR-4755-5p
- hsa-miR-4761-5p
- hsa-miR-485-5p
- hsa-miR-498-5p
- hsa-miR-5006-3p
- hsa-miR-5571-5p
- hsa-miR-5690
- hsa-miR-5691
- hsa-miR-5693
- hsa-miR-623
- hsa-miR-640
- hsa-miR-6500-3p
- hsa-miR-6501-5p
- hsa-miR-6513-3p
- hsa-miR-665
- hsa-miR-6727-3p
- hsa-miR-6734-3p
- hsa-miR-6742-3p
- hsa-miR-6746-5p
- hsa-miR-6747-3p
- hsa-miR-6771-5p
- hsa-miR-6778-3p
- hsa-miR-6783-3p
- hsa-miR-6787-3p
- hsa-miR-6790-3p
- hsa-miR-6805-3p
- hsa-miR-6808-5p
- hsa-miR-6814-5p
- hsa-miR-6817-3p
- hsa-miR-6821-3p
- hsa-miR-6852-5p
- hsa-miR-6864-3p
- hsa-miR-6873-3p
- hsa-miR-6884-5p
- hsa-miR-6885-3p
- hsa-miR-6893-5p
- hsa-miR-7160-5p
- hsa-miR-744-3p
- hsa-miR-8055
- hsa-miR-8079
- hsa-miR-939-3p
- hsa-miR-940

microRNA set: arsenite methyltransferase activity (GO:0030791)
